Organism: Rattus norvegicus
Source: miEAA, miRWalk GO mature

microRNAs (3):
rno-miR-15a-5p, rno-miR-322-5p, rno-miR-16-5p

microRNA set: GO0016538 cyclin dependent protein kinase regulator activity
